Transcription factor: MYC (MYC proto-oncogene, bHLH transcription factor) (part 4 of 5)
Species: Homo sapiens
Database: TFLink, small-scale evidence

Targets, continued:
- MNT: chromatin immunoprecipitation assay, inferred by curator [GTRD, ReMap, TFactS_via_DoRothea]; PMID 22761861, 11983916, 29126285, 27924024
- TCF12: chromatin immunoprecipitation assay, inferred by curator [GTRD, HTRI, ReMap, TRED]; PMID 29126285, 12695333, 27924024, 17202159, 22900683
- MYC: chromatin immunoprecipitation assay, inferred by curator [GTRD, HTRI, ReMap, TRED]; PMID 29126285, 12747840, 16596619, 27924024, 17202159, 22900683
- SLC39A7: chromatin immunoprecipitation assay, inferred by curator [GTRD, ReMap, TRED]; PMID 29126285, 27924024, 17202159
- KAT2B: chromatin immunoprecipitation assay, inferred by curator [GTRD, ReMap, TFactS_via_DoRothea]; PMID 22761861, 11983916, 29126285, 27924024
- TRIM25: chromatin immunoprecipitation assay, inferred by curator [GTRD, ReMap, TRED]; PMID 29126285, 27924024, 17202159
- GTF2H2: chromatin immunoprecipitation assay, inferred by curator [HTRI, TFactS_via_DoRothea, TRED]; PMID 17202159, 12747840, 22761861, 22900683
- CDK4: chromatin immunoprecipitation array, chromatin immunoprecipitation assay, inferred by curator [FANTOM4_via_DoRothEA, GTRD, HTRI, IntAct_via_DoRothEA, KEGG_via_DoRothEA, PAZAR, ReMap, TFactS_via_DoRothea, TRED, TRRUST]; PMID 22900683, 29126285, 24234451, 27899662, 11983916, 15208653 and 12 more
- PSMD14: chromatin immunoprecipitation assay, inferred by curator [GTRD, ReMap, TRED]; PMID 29126285, 27924024, 17202159
- EPB42 (erythrocyte membrane protein band 4.2): chromatin immunoprecipitation assay, inferred by curator [GTRD, HTRI, ReMap, TRED]; PMID 29126285, 12695333, 27924024, 17202159, 22900683
- AKAP1: chromatin immunoprecipitation assay, inferred by curator [GTRD, HTRI, ReMap, TRED]; PMID 29126285, 12695333, 27924024, 17202159, 22900683
- DLEU1: chromatin immunoprecipitation assay, inferred by curator [GTRD, HTRI, ReMap, TFactS_via_DoRothea]; PMID 12808131, 29126285, 12747840, 22761861, 27924024, 22900683
- AVP: chromatin immunoprecipitation assay, inferred by curator [GTRD, HTRI, ReMap, TRED]; PMID 29126285, 12695333, 27924024, 17202159, 22900683
- EGR3: chromatin immunoprecipitation assay, inferred by curator [GTRD, HTRI, ReMap, TRED]; PMID 29126285, 12695333, 27924024, 17202159, 22900683
- FUT1: chromatin immunoprecipitation assay, inferred by curator [GTRD, HTRI, ReMap, TRED]; PMID 29126285, 12695333, 27924024, 17202159, 22900683
- PCF11: chromatin immunoprecipitation assay, inferred by curator [GTRD, ReMap, TRED]; PMID 29126285, 27924024, 17202159
- TGFB3: chromatin immunoprecipitation assay, inferred by curator [GTRD, HTRI, ReMap, TRED]; PMID 29126285, 12695333, 27924024, 17202159, 22900683
- ACE: chromatin immunoprecipitation assay, inferred by curator [GTRD, HTRI, ReMap, TRED]; PMID 29126285, 12695333, 27924024, 17202159, 22900683
- MTHFR: chromatin immunoprecipitation assay, inferred by curator [GTRD, HTRI, ReMap, TRED]; PMID 29126285, 12695333, 27924024, 17202159, 22900683
- HNRNPA1: chromatin immunoprecipitation assay, inferred by curator [GTRD, HTRI, ReMap, TFactS_via_DoRothea, TRED, TRRUST]; PMID 29126285, 12747840, 12695333, 20010808, 22761861, 27924024 and 3 more
- PSMG1: chromatin immunoprecipitation assay, inferred by curator [GTRD, HTRI, ReMap, TFactS_via_DoRothea, TRED]; PMID 29126285, 12747840, 22761861, 27924024, 17202159, 22900683
- APP: chromatin immunoprecipitation assay, inferred by curator [GTRD, HTRI, ReMap, TRED]; PMID 29126285, 12695333, 27924024, 17202159, 22900683
- RPL26 (ribosomal protein L26): chromatin immunoprecipitation assay, inferred by curator [GTRD, HTRI, ReMap, TFactS_via_DoRothea, TRED]; PMID 29126285, 12747840, 11085504, 22761861, 27924024, 17202159 and 1 more
- SLC25A3 (solute carrier family 25 member 3): chromatin immunoprecipitation assay, inferred by curator [GTRD, HTRI, ReMap, TFactS_via_DoRothea, TRED]; PMID 29126285, 12747840, 22761861, 27924024, 17202159, 22900683
- SNRPB2: chromatin immunoprecipitation assay, inferred by curator [GTRD, HTRI, ReMap, TRED]; PMID 29126285, 12747840, 27924024, 17202159, 22900683
- PFKFB4: chromatin immunoprecipitation assay, inferred by curator [GTRD, ReMap, TRED]; PMID 29126285, 27924024, 17202159
- MT3 (metallothionein 3): chromatin immunoprecipitation assay, inferred by curator [GTRD, TRED]; PMID 27924024, 17202159
- PCNA: chromatin immunoprecipitation assay, inferred by curator [GTRD, ReMap, TFactS_via_DoRothea, TRED, TRRUST]; PMID 29126285, 18809243, 1280813111085504, 11085504, 22761861, 27924024 and 2 more
- CLUL1: chromatin immunoprecipitation assay, inferred by curator [GTRD, HTRI, ReMap, TRED]; PMID 29126285, 12747840, 27924024, 17202159, 22900683
- HADHB: chromatin immunoprecipitation assay, inferred by curator [GTRD, ReMap, TRED]; PMID 29126285, 27924024, 17202159
- HBA1;HBA2: chromatin immunoprecipitation assay, inferred by curator [GTRD, HTRI, ReMap, TRED]; PMID 29126285, 12695333, 27924024, 17202159, 22900683
- VASP (vasodilator stimulated phosphoprotein): chromatin immunoprecipitation assay, inferred by curator [GTRD, ReMap, TRED]; PMID 29126285, 27924024, 17202159
- E2F2: chromatin immunoprecipitation assay, inferred by curator [GTRD, ReMap, TRED]; PMID 29126285, 27924024, 17202159
- RPL37: chromatin immunoprecipitation assay, inferred by curator [GTRD, ReMap, TRED]; PMID 29126285, 27924024, 17202159
- NBR1: chromatin immunoprecipitation assay, inferred by curator [GTRD, ReMap, TRED]; PMID 29126285, 27924024, 17202159
- MTERF1: chromatin immunoprecipitation assay, inferred by curator [GTRD, HTRI, ReMap, TRED]; PMID 29126285, 12747840, 27924024, 17202159, 22900683
- AP4M1: chromatin immunoprecipitation assay, inferred by curator [GTRD, ReMap, TRED]; PMID 29126285, 27924024, 17202159
- ZPR1: chromatin immunoprecipitation assay, inferred by curator [GTRD, ReMap, TRED]; PMID 29126285, 27924024, 17202159
- SLBP: chromatin immunoprecipitation assay, inferred by curator [GTRD, HTRI, ReMap, TRED]; PMID 29126285, 12695333, 27924024, 17202159, 22900683
- CDKN1B: chromatin immunoprecipitation assay, inferred by curator [GTRD, ReMap, TRED]; PMID 29126285, 27924024, 17202159
- POLR1C: chromatin immunoprecipitation assay, inferred by curator [GTRD, ReMap, TRED]; PMID 29126285, 27924024, 17202159
- NME1: chromatin immunoprecipitation array, chromatin immunoprecipitation assay, inferred by curator [GTRD, HTRI, ReMap, TFactS_via_DoRothea, TRED]; PMID 29126285, 11983916, 12695333, 22761861, 27924024, 18414489 and 3 more
- TUBG1: chromatin immunoprecipitation assay, inferred by curator [GTRD, ReMap, TRED]; PMID 29126285, 27924024, 17202159
- KIF20B: chromatin immunoprecipitation assay, inferred by curator [GTRD, ReMap, TRED]; PMID 29126285, 27924024, 17202159
- JUNB: chromatin immunoprecipitation array, chromatin immunoprecipitation assay, inferred by curator [GTRD, HTRI, ReMap, TRED, TRRUST]; PMID 29126285, 12695333, 18838534, 27924024, 18414489, 17202159 and 2 more
- NSUN5: chromatin immunoprecipitation assay, inferred by curator [GTRD, ReMap, TRED]; PMID 29126285, 27924024, 17202159
- FGFR4: chromatin immunoprecipitation assay, inferred by curator [GTRD, HTRI, ReMap, TRED]; PMID 29126285, 12695333, 27924024, 17202159, 22900683
- SLMAP: chromatin immunoprecipitation assay, inferred by curator [GTRD, TRED]; PMID 27924024, 17202159
- TPM2: chromatin immunoprecipitation assay, inferred by curator [GTRD, HTRI, ReMap, TRED]; PMID 29126285, 12695333, 27924024, 17202159, 22900683
- DDX10: chromatin immunoprecipitation assay, inferred by curator [GTRD, ReMap, TRED]; PMID 29126285, 27924024, 17202159
- PSMA1: chromatin immunoprecipitation assay, inferred by curator [GTRD, ReMap, TRED]; PMID 29126285, 27924024, 17202159
- GADD45A (growth arrest and DNA damage inducible alpha): chromatin immunoprecipitation assay, inferred by curator [GTRD, HTRI, ReMap, TFactS_via_DoRothea]; PMID 29126285, 15021909, 22761861, 27924024, 22900683, 14519204
- ARFGAP2: chromatin immunoprecipitation assay, inferred by curator [GTRD, HTRI, ReMap, TRED]; PMID 29126285, 12747840, 27924024, 17202159, 22900683
- SSB: chromatin immunoprecipitation assay, inferred by curator [GTRD, ReMap, TRED]; PMID 29126285, 27924024, 17202159
- DRG1: chromatin immunoprecipitation assay, inferred by curator [GTRD, ReMap, TRED]; PMID 29126285, 27924024, 17202159
- OCA2: chromatin immunoprecipitation assay, inferred by curator [GTRD, HTRI, ReMap, TRED]; PMID 29126285, 12695333, 27924024, 17202159, 22900683
- PSMD3 (proteasome 26S subunit, non-ATPase 3): chromatin immunoprecipitation assay, inferred by curator [GTRD, ReMap, TRED]; PMID 29126285, 27924024, 17202159
- CKS2: chromatin immunoprecipitation assay, inferred by curator [GTRD, KEGG_via_DoRothEA, ReMap, TFactS_via_DoRothea, TRED]; PMID 29126285, 27899662, 11085504, 22761861, 27924024, 17202159
- NUP153: chromatin immunoprecipitation assay, inferred by curator [GTRD, ReMap, TRED]; PMID 29126285, 27924024, 17202159
- PMS1: chromatin immunoprecipitation assay, inferred by curator [GTRD, ReMap, TRED]; PMID 29126285, 27924024, 17202159
- COX7C: chromatin immunoprecipitation assay, inferred by curator [GTRD, ReMap, TRED]; PMID 29126285, 27924024, 17202159
- RPL27: chromatin immunoprecipitation assay, inferred by curator [GTRD, HTRI, ReMap, TFactS_via_DoRothea, TRED]; PMID 29126285, 12747840, 11085504, 22761861, 27924024, 17202159 and 1 more
- CDKN2B: chromatin immunoprecipitation assay, inferred by curator [GTRD, ReMap, TFactS_via_DoRothea, TRED]; PMID 29126285, 22761861, 27924024, 17202159, 14519204
- CSTB: chromatin immunoprecipitation assay, inferred by curator [GTRD, HTRI, ReMap, TRED]; PMID 29126285, 12695333, 27924024, 17202159, 22900683
- IDH3B: chromatin immunoprecipitation assay, inferred by curator [GTRD, ReMap, TRED]; PMID 29126285, 27924024, 17202159
- DRC4: chromatin immunoprecipitation assay, inferred by curator [GTRD, HTRI, ReMap, TRED]; PMID 29126285, 12695333, 27924024, 17202159, 22900683
- BTN2A1: chromatin immunoprecipitation assay, inferred by curator [GTRD, ReMap, TRED]; PMID 29126285, 27924024, 17202159
- TFAM: chromatin immunoprecipitation assay, inferred by curator [GTRD, ReMap, TRRUST]; PMID 15988031, 29087512, 29126285, 27924024
- ABCC4: chromatin immunoprecipitation assay, inferred by curator [GTRD, ReMap, TRED]; PMID 29126285, 27924024, 17202159
- TXNDC5: chromatin immunoprecipitation assay, inferred by curator [GTRD, ReMap, TRED]; PMID 29126285, 27924024, 17202159
- PDHA1: chromatin immunoprecipitation assay, inferred by curator [GTRD, HTRI, ReMap, TRED]; PMID 29126285, 12695333, 27924024, 17202159, 22900683
- FADS3: chromatin immunoprecipitation assay, inferred by curator [GTRD, ReMap, TRED]; PMID 29126285, 27924024, 17202159
- METAP2: chromatin immunoprecipitation assay, inferred by curator [GTRD, ReMap, TFactS_via_DoRothea]; PMID 22761861, 11983916, 29126285, 27924024
- EIF4H: chromatin immunoprecipitation assay, inferred by curator [GTRD, ReMap, TRED]; PMID 29126285, 27924024, 17202159
- APC: chromatin immunoprecipitation assay, inferred by curator [GTRD, HTRI, ReMap, TRED]; PMID 29126285, 12695333, 27924024, 17202159, 22900683
- NDUFA2: chromatin immunoprecipitation assay, inferred by curator [GTRD, ReMap, TRED]; PMID 29126285, 27924024, 17202159
- POLE3: chromatin immunoprecipitation assay, inferred by curator [GTRD, HTRI, ReMap, TFactS_via_DoRothea, TRED]; PMID 29126285, 12747840, 22761861, 27924024, 17202159, 22900683 and 1 more
- UBL3: chromatin immunoprecipitation assay, inferred by curator [GTRD, ReMap, TRED]; PMID 29126285, 27924024, 17202159
- RPL13: chromatin immunoprecipitation assay, inferred by curator [GTRD, ReMap, TFactS_via_DoRothea, TRED]; PMID 29126285, 11085504, 22761861, 27924024, 17202159
- CCND1: chromatin immunoprecipitation assay, electrophoretic mobility shift assay, inferred by curator [GTRD, HTRI, KEGG_via_DoRothEA, ReMap, TRRUST]; PMID 29126285, 8196642, 27899662, 18809243, 21933022, 17881732 and 5 more
- TGFB1: chromatin immunoprecipitation assay, inferred by curator [GTRD, HTRI, ReMap, TRED]; PMID 29126285, 12695333, 27924024, 17202159, 22900683
- AR: chromatin immunoprecipitation assay, inferred by curator [FANTOM4_via_DoRothEA, GTRD, ReMap]; PMID 29126285, 10551783, 24512546, 20211142, 12799378, 27924024
- BCL3: chromatin immunoprecipitation assay, inferred by curator [GTRD, HTRI, ReMap, TRED]; PMID 29126285, 9694711, 12695333, 27924024, 17202159, 22900683
- RARA: chromatin immunoprecipitation assay, inferred by curator [GTRD, HTRI, ReMap, TRED]; PMID 29126285, 12695333, 27924024, 17202159, 22900683
- RFX5: chromatin immunoprecipitation assay, inferred by curator [GTRD, ReMap, TRED]; PMID 29126285, 27924024, 17202159
- NDUFS1 (NADH:ubiquinone oxidoreductase core subunit S1): chromatin immunoprecipitation assay, inferred by curator [GTRD, ReMap, TRED]; PMID 29126285, 27924024, 17202159
- RANBP3: chromatin immunoprecipitation assay, inferred by curator [GTRD, ReMap, TRED]; PMID 29126285, 27924024, 17202159
- NEFM: chromatin immunoprecipitation assay, inferred by curator [GTRD, HTRI, ReMap, TRED]; PMID 29126285, 12695333, 27924024, 17202159, 22900683
- NOL7: chromatin immunoprecipitation assay, inferred by curator [GTRD, HTRI, ReMap, TRRUST]; PMID 29126285, 27924024, 20206243, 29087512, 22900683
- MAPRE1: chromatin immunoprecipitation assay, inferred by curator [GTRD, ReMap, TRED]; PMID 29126285, 27924024, 17202159
- CASP9: chromatin immunoprecipitation assay, inferred by curator [GTRD, HTRI, ReMap, TRED]; PMID 29126285, 12695333, 27924024, 17202159, 22900683
- HERC5: chromatin immunoprecipitation assay, inferred by curator [GTRD, ReMap, TFactS_via_DoRothea]; PMID 22761861, 11983916, 29126285, 27924024
- TRIM44: chromatin immunoprecipitation assay, inferred by curator [GTRD, ReMap, TRED]; PMID 29126285, 27924024, 17202159
- GSTP1: chromatin immunoprecipitation assay, inferred by curator [GTRD, HTRI, ReMap, TRED]; PMID 29126285, 12695333, 27924024, 17202159, 22900683
- PRTN3: chromatin immunoprecipitation assay, inferred by curator [GTRD, HTRI, ReMap, TRED]; PMID 29126285, 12695333, 27924024, 17202159, 22900683
- IGF2R: chromatin immunoprecipitation assay, inferred by curator [GTRD, ReMap, TRED]; PMID 29126285, 27924024, 17202159
- YWHAE: chromatin immunoprecipitation assay, inferred by curator [GTRD, ReMap, TFactS_via_DoRothea]; PMID 22761861, 11983916, 29126285, 27924024
- ISG20: chromatin immunoprecipitation assay, inferred by curator [GTRD, HTRI, ReMap, TRED]; PMID 29126285, 12695333, 27924024, 17202159, 22900683
- SURF2: chromatin immunoprecipitation assay, inferred by curator [GTRD, ReMap, TRRUST]; PMID 29087512, 10858544, 29126285, 27924024
- ASAH1: chromatin immunoprecipitation assay, inferred by curator [GTRD, ReMap, TRED]; PMID 29126285, 27924024, 17202159
- ACO2: chromatin immunoprecipitation assay, inferred by curator [GTRD, HTRI, ReMap, TRED]; PMID 29126285, 12695333, 27924024, 17202159, 22900683
- SLIT1: chromatin immunoprecipitation assay, inferred by curator [GTRD, HTRI, ReMap, TRED]; PMID 29126285, 12747840, 27924024, 17202159, 22900683
- RNMT: chromatin immunoprecipitation assay, inferred by curator [GTRD, ReMap, TRED]; PMID 29126285, 27924024, 17202159
- GAPDH: chromatin immunoprecipitation assay, inferred by curator [GTRD, HTRI, ReMap, TRED]; PMID 29126285, 12695333, 27924024, 17202159, 22900683
- HLA-A: chromatin immunoprecipitation assay, inferred by curator [GTRD, TRRUST]; PMID 8206526, 29087512, 27924024
- EP300 (EP300 lysine acetyltransferase): chromatin immunoprecipitation assay, inferred by curator [GTRD, ReMap, TRRUST]; PMID 12776737, 29087512, 29126285, 27924024
- SMAD3: chromatin immunoprecipitation assay, inferred by curator [GTRD, ReMap, TRED]; PMID 29126285, 27924024, 17202159
- MAN2A2: chromatin immunoprecipitation assay, inferred by curator [GTRD, HTRI, ReMap, TRED]; PMID 29126285, 12695333, 27924024, 17202159, 22900683
- ASCL2: chromatin immunoprecipitation assay, inferred by curator [GTRD, HTRI, ReMap, TRED]; PMID 29126285, 12695333, 27924024, 17202159, 22900683
- SRMS: chromatin immunoprecipitation assay, inferred by curator [GTRD, ReMap, TRED]; PMID 29126285, 27924024, 17202159
- TSPO: chromatin immunoprecipitation assay, inferred by curator [GTRD, ReMap, TFactS_via_DoRothea]; PMID 22761861, 11983916, 29126285, 27924024
- SCML2: chromatin immunoprecipitation assay, inferred by curator [GTRD, ReMap, TRED]; PMID 29126285, 27924024, 17202159
- EIF4E: chromatin immunoprecipitation assay, inferred by curator [DoRothEA, GTRD, HTRI, TFactS_via_DoRothea, TRED]; PMID 31340985, 12695333, 22761861, 27924024, 17202159, 22900683 and 1 more
- CRIPT: chromatin immunoprecipitation assay, inferred by curator [GTRD, HTRI, ReMap, TRED]; PMID 29126285, 12747840, 27924024, 17202159, 22900683
- RAC2: chromatin immunoprecipitation assay, inferred by curator [GTRD, ReMap, TRED]; PMID 29126285, 27924024, 17202159
- NFKBIL1: chromatin immunoprecipitation assay, inferred by curator [GTRD, HTRI, ReMap, TRED]; PMID 29126285, 12747840, 27924024, 17202159, 22900683
- CTSF: chromatin immunoprecipitation assay, inferred by curator [GTRD, HTRI, ReMap, TRED]; PMID 29126285, 12695333, 27924024, 17202159, 22900683
- DUSP1 (dual specificity phosphatase 1): chromatin immunoprecipitation assay, inferred by curator [GTRD, ReMap, TFactS_via_DoRothea]; PMID 22761861, 29126285, 27924024, 14519204
- HBP1: chromatin immunoprecipitation assay, inferred by curator [GTRD, HTRI, ReMap, TRED]; PMID 29126285, 12747840, 27924024, 17202159, 22900683
- EIF3C (eukaryotic translation initiation factor 3 subunit C): chromatin immunoprecipitation assay, inferred by curator [HTRI, TFactS_via_DoRothea, TRED]; PMID 17202159, 12747840, 22761861, 22900683
- EIF4E2: chromatin immunoprecipitation assay, inferred by curator [GTRD, ReMap, TRED]; PMID 29126285, 27924024, 17202159
- MBD4: chromatin immunoprecipitation assay, inferred by curator [GTRD, ReMap, TRED]; PMID 29126285, 27924024, 17202159
- CCT7: chromatin immunoprecipitation assay, inferred by curator [GTRD, ReMap, TRED]; PMID 29126285, 27924024, 17202159
- ENTPD7: chromatin immunoprecipitation assay, inferred by curator [GTRD, HTRI, ReMap, TRED]; PMID 29126285, 12747840, 27924024, 17202159, 22900683
- ALDH9A1: chromatin immunoprecipitation assay, inferred by curator [GTRD, HTRI, ReMap, TFactS_via_DoRothea, TRED]; PMID 29126285, 12747840, 22761861, 27924024, 17202159, 22900683
- CLN3: chromatin immunoprecipitation assay, inferred by curator [GTRD, ReMap, TRED]; PMID 29126285, 27924024, 17202159
- TMEM187: chromatin immunoprecipitation assay, inferred by curator [GTRD, ReMap, TRED]; PMID 29126285, 27924024, 17202159
- MCM7: chromatin immunoprecipitation assay, inferred by curator [GTRD, HTRI, ReMap, TRED]; PMID 29126285, 12695333, 27924024, 17202159, 22900683
- PTDSS1: chromatin immunoprecipitation assay, inferred by curator [GTRD, ReMap, TRED]; PMID 29126285, 27924024, 17202159
- CLN5: chromatin immunoprecipitation assay, inferred by curator [GTRD, TRED]; PMID 27924024, 17202159
- GMDS: chromatin immunoprecipitation assay, inferred by curator [GTRD, ReMap, TRED]; PMID 29126285, 27924024, 17202159
- EIF2S3: chromatin immunoprecipitation assay, inferred by curator [GTRD, ReMap, TRED]; PMID 29126285, 27924024, 17202159
- TOP1MT: chromatin immunoprecipitation assay, inferred by curator [GTRD, ReMap, TRRUST]; PMID 27924024, 29087512, 29126285, 21531700
- LOC102724560: chromatin immunoprecipitation assay, inferred by curator [GTRD, HTRI, TRED]; PMID 17202159, 27924024, 12695333, 22900683
- JARID2: chromatin immunoprecipitation assay, inferred by curator [GTRD, ReMap, TRED]; PMID 29126285, 27924024, 17202159
- LDHB: chromatin immunoprecipitation assay, inferred by curator [GTRD, TFactS_via_DoRothea]; PMID 11983916, 22761861, 27924024
- SEC23B: chromatin immunoprecipitation assay, inferred by curator [GTRD, HTRI, ReMap, TRED]; PMID 29126285, 12747840, 27924024, 17202159, 22900683
- SMN1;SMN2: chromatin immunoprecipitation assay, inferred by curator [HTRI, TFactS_via_DoRothea]; PMID 12747840, 22761861, 22900683
- PSMD5: chromatin immunoprecipitation assay, inferred by curator [GTRD, ReMap, TRED]; PMID 29126285, 27924024, 17202159
- NAP1L1: chromatin immunoprecipitation assay, inferred by curator [GTRD, HTRI, ReMap, TFactS_via_DoRothea, TRED]; PMID 29126285, 12747840, 22761861, 27924024, 17202159, 22900683
- LY86: chromatin immunoprecipitation assay, inferred by curator [GTRD, ReMap, TRED]; PMID 29126285, 27924024, 17202159
- CREBL2: chromatin immunoprecipitation assay, inferred by curator [GTRD, ReMap, TRED]; PMID 29126285, 27924024, 17202159
- ZNF134: chromatin immunoprecipitation assay, inferred by curator [GTRD, ReMap, TRED]; PMID 29126285, 27924024, 17202159
- CSDE1: chromatin immunoprecipitation assay, inferred by curator [GTRD, HTRI, TFactS_via_DoRothea]; PMID 22761861, 12747840, 27924024, 22900683
- BSG: chromatin immunoprecipitation assay, inferred by curator [GTRD, HTRI, ReMap, TRED]; PMID 29126285, 12695333, 27924024, 17202159, 22900683
- QDPR: chromatin immunoprecipitation assay, inferred by curator [GTRD, HTRI, ReMap, TRED]; PMID 29126285, 12695333, 27924024, 17202159, 22900683
- COASY: chromatin immunoprecipitation assay, inferred by curator [GTRD, TRED]; PMID 27924024, 17202159
- SLC28A2: chromatin immunoprecipitation assay, inferred by curator [HTRI, ReMap, TRED]; PMID 17202159, 12747840, 29126285, 22900683
- RHOG: chromatin immunoprecipitation assay, inferred by curator [GTRD, HTRI, ReMap, TRED]; PMID 29126285, 12695333, 27924024, 17202159, 22900683
- TGFBRAP1: chromatin immunoprecipitation assay, inferred by curator [GTRD, ReMap, TRED]; PMID 29126285, 27924024, 17202159
- BRD7: chromatin immunoprecipitation assay, electrophoretic mobility shift assay, inferred by curator [GTRD, HTRI, ReMap, TRRUST]; PMID 29126285, 19111069, 27924024, 29087512, 22900683
- SMC1A: chromatin immunoprecipitation assay, inferred by curator [GTRD, ReMap, TRED]; PMID 29126285, 27924024, 17202159
- HSF2BP: chromatin immunoprecipitation assay, inferred by curator [GTRD, ReMap, TRED]; PMID 29126285, 27924024, 17202159
- GATA4: chromatin immunoprecipitation assay, inferred by curator [GTRD, TRRUST]; PMID 23239811, 29087512, 27924024
- E2F1: chromatin immunoprecipitation assay, inferred by curator [GTRD, HTRI, ReMap, TFactS_via_DoRothea, TRED]; PMID 19603422, 29126285, 12695333, 22761861, 11279041, 27924024 and 5 more
- SERP1: chromatin immunoprecipitation assay, inferred by curator [GTRD, ReMap, TRED]; PMID 29126285, 27924024, 17202159
- MBD1: chromatin immunoprecipitation assay, inferred by curator [GTRD, HTRI, ReMap, TRED]; PMID 29126285, 12747840, 27924024, 17202159, 22900683
- SHMT1: chromatin immunoprecipitation assay, inferred by curator [GTRD, ReMap, TRED, TRRUST]; PMID 29126285, 12138190, 27924024, 17202159, 29087512
- HLA-C: chromatin immunoprecipitation assay, inferred by curator [GTRD, ReMap, TRRUST]; PMID 8206526, 29087512, 29126285, 27924024
- ZFP36L2: chromatin immunoprecipitation assay, inferred by curator [GTRD, ReMap, TRED]; PMID 29126285, 27924024, 17202159
- UCHL1: chromatin immunoprecipitation assay, inferred by curator [GTRD, TRED]; PMID 27924024, 17202159
- SEC62: chromatin immunoprecipitation assay, inferred by curator [GTRD, ReMap, TRED]; PMID 29126285, 27924024, 17202159
- MAGOH: chromatin immunoprecipitation assay, inferred by curator [GTRD, ReMap, TRED]; PMID 29126285, 27924024, 17202159
- MAT2A: chromatin immunoprecipitation array, chromatin immunoprecipitation assay, inferred by curator [GTRD, HTRI, ReMap, TRED]; PMID 29126285, 27924024, 18414489, 17202159, 22900683
- MSN: chromatin immunoprecipitation assay, inferred by curator [GTRD, HTRI, ReMap, TFactS_via_DoRothea, TRED]; PMID 29126285, 12695333, 11085504, 22761861, 27924024, 17202159 and 1 more
- CCT8: chromatin immunoprecipitation assay, inferred by curator [GTRD, ReMap, TRED]; PMID 29126285, 27924024, 17202159
- SDF2: chromatin immunoprecipitation assay, inferred by curator [GTRD, ReMap, TRED]; PMID 29126285, 27924024, 17202159
- FXR2 (FMR1 autosomal homolog 2): chromatin immunoprecipitation assay, inferred by curator [GTRD, ReMap, TRED]; PMID 29126285, 27924024, 17202159
- RGL2: chromatin immunoprecipitation assay, inferred by curator [GTRD, ReMap, TRED]; PMID 29126285, 27924024, 17202159
- C1QBP: chromatin immunoprecipitation assay, inferred by curator [GTRD, ReMap, TFactS_via_DoRothea]; PMID 22761861, 11983916, 29126285, 27924024
- DNAJB1: chromatin immunoprecipitation assay, inferred by curator [GTRD, ReMap, TFactS_via_DoRothea]; PMID 22761861, 11983916, 29126285, 27924024
- ATF6: chromatin immunoprecipitation assay, inferred by curator [GTRD, ReMap, TRED]; PMID 29126285, 27924024, 17202159
- KLF1: chromatin immunoprecipitation assay, inferred by curator [GTRD, HTRI, ReMap, TRED]; PMID 29126285, 12695333, 27924024, 17202159, 22900683
- FPGS: chromatin immunoprecipitation assay, inferred by curator [GTRD, HTRI, ReMap, TRED]; PMID 29126285, 12695333, 27924024, 17202159, 22900683
- IL13: chromatin immunoprecipitation assay, inferred by curator [GTRD, HTRI, ReMap, TRED]; PMID 29126285, 12695333, 27924024, 17202159, 22900683
- KDM5A (lysine demethylase 5A): chromatin immunoprecipitation assay, inferred by curator [GTRD, ReMap, TRED]; PMID 29126285, 27924024, 17202159
- H2BC21: chromatin immunoprecipitation assay, inferred by curator [GTRD, ReMap, TRED]; PMID 29126285, 27924024, 17202159
